# botulism

Organism: Homo sapiens
Source: Harmonizome dataset DISEASES Text-mining Gene-Disease Association Evidence Scores
Set type: disease
Association: gene-disease associations from automated text-mining of biomedical literature
Measurement: association by text-mining

A primary bacterial infectious disease that involves intoxication caused by botulinum neurotoxins (BoNTA, B, E and F) located_in neuromuscular junction, resulting in descending muscle paralysis, has_material_basis_in Clostridium botulinum A, has_material_basis_in Clostridium botulinum B, has_material_basis_in Clostridium botulinum E and has_material_basis_in Clostridium botulinum F. (Human Disease Ontology, DOID_11976)

Genes (74):
SYT2 VAPA NSF VAMP2 SNAP23 HCFC2 NR0B1 TSN CRTAC1 SV2C ZMPSTE24 C1D FBXW2 SYT1 STX1A SMAD9 VAMP1 HAS1 ALLC IGHV3-30 TECR STX1B MTO1 SERPINA9 VAMP3
CHAD ANGPTL7 STX4 COIL SNAP25 LY96 RARA CLEC3A PATE1 PRDX5 CLEC2B STXBP1 DYNLRB1 CLEC10A NAGA PAX3 HEXD PAX4 SLC3A2 DBH YME1L1 MUSK SLC4A4 SLC25A20 FXYD1
NOL3 GFER DHX9 ACHE CLTC NLE1 NMT1 CD79A TXN AMD1 EPHA4 SUMF2 CDH1 WDFY2 BSG LCT TYMP NTS NKX2-1 ADCY2 LCK AVP F2 PARP1
